establishment of mitochondrion localization
Saccharomyces cerevisiae S288C, Gene Ontology annotations

The directed movement of the mitochondrion to a specific location.

Identifier: GO:0051654
Synonyms: establishment of mitochondria localization; establishment of mitochondrion localisation; mitochondria positioning; mitochondrial migration; mitochondrion positioning
Parent terms: is a mitochondrion localization; is a establishment of organelle localization
Child terms with annotated genes: mitochondrion migration along actin filament (1)
Aspect: biological process
Evidence codes: IMP mutant phenotype

Genes annotated directly (4):
- ARC18 (Arc18p): involved in, IMP PMID:16107558
- ARP2 (actin-related protein 2): involved in, IMP PMID:16107558
- JSN1 (Jsn1p): involved in, IMP PMID:16107558
- MDM10 (Mdm10p): involved in, IMP PMID:13679517

Further genes annotated to more specific terms (1):
AIM21
